# Mesenchymal cell, Lung, Lung Adenocarcinoma

Organism: Mus musculus
Source: CellMarker 2.0
Tissue: Lung
Condition: Lung Adenocarcinoma

Marker genes (1):
- Vimentin: experiment (PMID 33096019)

Cell Ontology: CL:0008019
Papers: Epigenomic State Transitions Characterize Tumor Progression in Mouse Lung Adenocarcinoma. Cell 2020 (PMID 33096019)
